CDC14A
Homo sapiens, Harmonizome dataset Hub Proteins Protein-Protein Interactions

cell division cycle 14A. The protein encoded by this gene is a member of the dual specificity protein tyrosine phosphatase family. It is highly similar to Saccharomyces cerevisiae Cdc14, a protein tyrosine phosphatase involved in the exit of cell mitosis and initiation of DNA replication, suggesting a role in cell cycle control. This protein has been shown to interact with, and dephosphorylate tumor suppressor protein p53, and is thought to regulate the function of p53. Alternative splicing of this gene results in several transcript variants encoding distinct isoforms. [provided by RefSeq, Jul 2008] (NCBI Entrez Gene Database, 8556)

Link: http://www.ncbi.nlm.nih.gov/gene/8556
Set type: hub protein
Association: protein-hub protein associations from aggregated protein-protein interaction data
Measurement: association by data aggregation

Genes (70):
ABCC8, ACE2, ATG9A, ATP5PF, AZF1, BTK, CCNK, CDC14A, CDC5L, CEBPZ, CETN3, CHEK1, CTDSP2, CYP4V2, DES, DPM1, DTYMK, DUSP12, EFEMP2, ENAH, ENG, ESS2, FLI1, FPR2, FRY,
GUSB, HEPH, IPO5, KAT2A, MCM5, MED15, NEDD4L, NET1, NUP93, PAK1, PGAM5, PKN1, POLR1H, POLR2E, POLR2H, POLR2L, RBL2, RIF1, RNF20, RO60, RPA1, RPA2, RPL7A, RSPH1, SAMM50,
SETD1A, SETD2, SIN3A, SIRT2, SLC12A7, SOX9, SPC24, SPSB1, SRCAP, SRF, SUPT16H, SUPT5H, SWI5, TAF1, TPSAB1, TRIM33, TUBGCP3, UPRT, USP7, WDR46
